GO term: pattern recognition receptor signaling pathway
Species: Sus scrofa
Database: Gene Ontology annotations
Description: The series of molecular signals initiated by a ligand binding to a pattern recognition receptor (PRR), and ending with the regulation of a downstream cellular process, e.g. transcription. PRRs bind pathogen-associated molecular pattern (PAMPs), structures conserved among microbial species, or damage-associated molecular pattern (DAMPs), endogenous molecules released from damaged cells.
Identifier: GO:0002221
Synonyms: pathogen receptor signaling pathway; pathogen receptor signalling pathway; PRR signaling pathway
Parent terms: is a innate immune response-activating signaling pathway
Child terms with annotated genes: toll-like receptor signaling pathway (32); cell surface pattern recognition receptor signaling pathway (29); cytoplasmic pattern recognition receptor signaling pathway (43)
Aspect: biological process
Evidence codes: IBA biological aspect of ancestor; IEA electronic annotation

Genes annotated directly (1):
- LACC1 (laccase domain containing 1): involved in, IBA; IEA

Genes annotated directly: involved in, IEA (5):
- STING1 (stimulator of interferon response cGAMP interactor 1)
- CGAS (cyclic GMP-AMP synthase)
- INAVA (innate immunity activator)
- HMGB1 (high mobility group box 1)
- LY96 (lymphocyte antigen 96)

Further genes annotated to more specific terms (72):
TNIP2, CCDC92, TLR5, DDX3X, PRKCE, TLR10, PIK3AP1, RIPK2, TLR8, IFIH1, IPO5, DDX41, TIFAB, MAVS, OTULIN, AP3B1, TLR7, S100A14, XIAP, TICAM1, PLCG2, RAB11FIP2, NFKBIZ, NR1H4, BECN1,
NFKBIA, MAPKAPK2, ALPK1, TLR4, CLEC7A, TLR1, LBP, NLRP6, TLR2, IRAK1, CLPB, TNIP3, TIFA, RNF34, IRF3, HAVCR2, CD274, RNF135, MBL2, TLR6, TRAF3IP3, SYK, MYD88, IRF5, UNC93B1,
TLR9, HSPD1, TLR3, SCIMP, DHX58, CHADL, RELA, TBK1, LRRC19, NMI, RIGI, IRAK2, IRAK4, MAPKAPK3, TICAM2, RPS6KA3, PHB1, CHUK, TRAF6, TIRAP, TRIM25, OAS1
